# E2F6 (E2F transcription factor 6)

Organism: Homo sapiens
Source: ChEA3, GTEx co-expression library
Content: the 300 genes whose expression follows the factor's most closely across GTEx samples

Co-expressed genes (300):
UTP11 ECPAS KPNA1 BCL2L13 UBR3 KPNA4 RAD23A USP13 EYA4 PLAA DCAF6 OBSCN KEAP1 PROB1 KPNA3 POPDC3 CMYA5 CUL5 CDC37L1 KCNJ11 UBE3A FASTKD5 USP38 TRDN EGLN1
COQ8A FHL3 ALPK3 PHKA1 PGM1 TRIM54 ADSL BTBD1 RPUSD4 TMEM233 ENO3 RAB12 ASB12 ZYG11B CUL4A DDX19A PSMD7 TAF12-DT IP6K3 ASB2 AIMP2 RYR1 ASB8 NFE2L1 NAA30
KLHL41 TTN CKM USO1 JPH1 FEM1A GNPAT CAND2 PRKAR2A MRLN SIX4 ZNF106 OPTN PSMC1 NEDD4 LRRC2 RRP15 LBX1 MAPK12 TRIM63 MYO18B BRF2 SMTNL2 SNORA31B ILRUN
EPM2A PYGM CCDC43 SLC29A2 HJV NIPSNAP2 PSMD11 STAC3 MYPN SYPL2 UCP3 RAPSN PFKM PSMC2 JSRP1 NAA50 KLHL38 C19orf47 CLIP1 EMC6 RPP14 TMEM201 CHRNB1 PSMB5 PHTF2
DUSP13B EIF3J RNFT1-DT PSMD12 KLHL40 CHCHD3 UBFD1 SH3BGR MAFA TRIM72 CACNG1 LRRC47 SYNC PSMD3 OGFOD1 KCNA7 ASNSD1 HECTD1 MYOZ1 ARIH2 CACNG6 PCNT MRPS17 OSBPL11 COPS5
SCN4A POPDC1-AS1 PITX3 ZNF41 POLR3GL ANKRD23 MNAT1 PRKRA WWP1 TMEM38B UBE2D4 ANO5 ANKRD39 TBX15 BIN1 TMEM38A PAIP1 NPLOC4 SPTB PDHX ZC3HC1 TRIM52-AS1 AFG3L2 PSMA7 TMOD4
KCMF1 KLHL30 ITIH6 PSMD1 IPO7 EIF2B3 SAR1B C22orf39 NT5C1A ENDOG COPS3 WBP4 PHKG1 POPDC1 CAP2 PTGES3L RAI1-AS1 TXLNB TNNT1 HMGN3-AS1 PYGO1 KANSL2 MACROD1 ABCF2 PRKAG3
COX10 CAV3 LINGO4 LINC01996 CFL2 NRAP MYBPC2 RNF123 CLTCL1 TMEM11 POLR3E PET117 CACNA2D1 MRPS18A IDI2 HEXIM2 MTLN TNNI2 ATE1 PPM1B GFM1 PRECSIT SNORD116-12 SAMM50 RPL3L
GRSF1 PDCD2L FXR1 SCHIP1 SLC2A4 ART3 MYL1 FXR2 CFAP61 MTERF3 HSF2 SLC19A2 RASA4B LINC01372 CSDE1 FASTKD2 UBAC1 PPTC7 FYTTD1 ZSCAN21 LMOD3 MIOS ADRM1 QRSL1 PARVB
TATDN1 MYBPC1 PDE4DIP NANOS1 USF3 PSME4 ART1 ASB16 GTPBP8 TNNC2 USP24 BEST3 MYO18A ABRA CUTC MRPL46 P2RX6 RWDD2B PITX2 MRPS18B PPP3CC ASB5 CNBP SMIM26 PCBD2
PACSIN3 UBXN2A ZRANB1 TRAPPC2B NFIC PLPP7 ADSS1 STRN3 AMOTL1 TADA2B PGPEP1L TNNT3 MRPL15 CHCHD4 RGS9BP COA7 MYL11 CASQ1 PSMD8 GCFC2 TSR1 ACTN2 MRPS9 RWDD4 DPH3
MRPL14 DMAC2L GYS1 ASB10 HADHA PCGF6 STYXL2 ATP2A1 HIF1AN RPP25L ZNF579 TPM3 C5orf22 FTCDNL1 GOLGA4 ATP2A1-AS1 PHYH DUSP29 RBM24 HCCS SLC7A6 PRKAA2 UBE2G1 RASA4 ABCF1
